# lung disease

Organism: Homo sapiens
Source: DISEASES (Jensen lab), experiments channel; confidence from 1 to 5
Further genes annotated only to more specific terms: 1566

A lower respiratory tract disease in which the function of the lungs is adversely affected by narrowing or blockage of the airways resulting in poor air flow, a loss of elasticity in the lungs that produces a decrease in the total volume of air that the lungs are able to hold, and clotting, scarring, or inflammation of the blood vessels that affect the ability of the lungs to take up oxygen and to release carbon dioxide.

Genes annotated directly (2):
- SLC9A3 (solute carrier family 9 member A3): confidence 2, TIGA
- CEP72 (centrosomal protein 72): confidence 2, TIGA

Genes annotated directly: confidence 1, TIGA (12):
PDHX EHF MUC4 APIP AGTR2 AHRR-2 BZW2 LRRC72 EXOC3 ANKMY2 MUC20 TSPAN13

Identifier: DOID:850
Synonyms: LUNG DISEASE, NON-SPECIFIC; lung diseases; Pulmonary Disease; pulmonary diseases
Parent terms: is a lower respiratory tract disease
Child terms with annotated genes: obstructive lung disease (1180); interstitial lung disease (123); pulmonary hypertension (19); Lung Neoplasms (386)
